# Sox2 (SRY (sex determining region Y)-box 2) (part 3 of 8)

Organism: Mus musculus
Source: UniBind robust binding sites
Method: ChIP-seq peaks with a well-placed motif match, within 1000 bases of a transcription start site; from most of the collection's experiments

Genes with a site, most supported first, continued:
Tmco6, Ik, 9330117O12Rik, Cdx1, 2700046A07Rik, Gm22567, Mppe1, Atp5f1a, Setbp1, Ndufs8, Mus81, ENSMUSG00000043488, Rcor2, Zfta, Stx5a, Rab3il1, Gm50150, Slc35g1, Arhgap19, Cnnm2, Nudt5, Cdc123, Il15ra, ENSMUSG00000098575, Zer1,
Mrrf, Rbm18, Tnfaip6, ENSMUSG00000085386, Fastkd1, Gorasp2, Gm26558, Cdca7, ENSMUSG00000052371, Mtx2, ENSMUSG00000064193, Gm20734, Ddb2, Accsl, ENSMUSG00000093033, Iftap, Bub1b, Snap23, Ubr1, ENSMUSG00000104603, Usp8, Tmem87b, 6430503K07Rik, Thbd, Plagl2,
2310005A03Rik, Ergic3, Blcap, Pltp, Trp53rkb, Ddx27, Ube2v1, 4930529I22Rik, Pcmtd2, Gm37616, Lrrcc1, Mannr, Gfm1, Gm42468, Tmem79, Gm24608, Mir7669, Ints3, Chtop, Plekho1, Sf3b4, ENSMUSG00000097204, H2ac21, Vtcn1, Ahcyl1,
ENSMUSG00000106426, Cfap276, Elapor1, Alg14, Gm43157, Gm43011, Gm43678, Clca4b, ENSMUSG00000097183, ENSMUSG00000105797, AI115009, Depdc1a, Ints8, Ccnc, Tstd3, Gm11909, Gm25637, Unc13b, Tesk1, Rmrp, Ccdc107, ENSMUSG00000043770, Clta, Polr1e, Gm12434,
Snx30, Haus6, ENSMUSG00000088677, Dock7, Cachd1, ENSMUSG00000028612, Elavl4, Tal1, Kif2c, Zfp69, Trappc3, Zmym6, ENSMUSG00000082468, 1700003M07Rik, Tinagl1, Snord85, Rsrp1, Eif4g3, Sh2d5, ENSMUSG00000094359, Fhad1, Draxin, Cfap69, Sema3a, Gm42675,
Smarcd3, Prkag2, Rbks, Babam2, ENSMUSG00000106896, Ugdh, Gm43769, Gm42800, Ppat, Gm24524, ENSMUSG00000007457, Gm28434, Gm43173, 1700016H13Rik, Zfp951, Zfp644, Gm28039, Cox6a1, ENSMUSG00000107288, Gm43187, Por, Lrwd1, Alkbh4, Cops6, Fam20c,
Dnaaf5, ENSMUSG00000075569, Mir7039, Gtf3a, Gm43460, Katnal1, Alox5ap, Smim30, Foxp2, ENSMUSG00000087846, Znrf2, Fam13a, ENSMUSG00000107926, Ruvbl1, Gm5723, Gm44102, Gm43941, Gm44439, Brpf1, ENSMUSG00000042087, Mfap5, Mir200c, Mir141, Gm29008, Ndufa9,
Styk1, Mrps35, ENSMUSG00000085355, Isoc2b, Ssc5d, Bicra, Sae1, ENSMUSG00000109235, Pglyrp1, Opa3, Gm16174, Zfp574, Tmem145, Plekhg2, Zfp939, Scaf1, ENSMUSG00000076036, Ftl1, ENSMUSG00000110350, Ppp1r15a, Gm14377, ENSMUSG00000108427, Arnt2, Rsf1, Neu3,
Ppfibp2, Rnf141, Vps35l, ENSMUSG00000058050, Eif3c, Gm25579, Zfp629, Zranb1, Rplp2, Shcbp1, Gm44797, Ankrd10, Mir7238, Tex29, Nrg1, B430010I23Rik, Gm45481, Gm45537, Nat3, Ell, ENSMUSG00000084610, Mcm5, Smarca5, Gm37352, Fbxw9,
A230103J11Rik, Gm31036, Gm45391, Thap11, Rfwd3, ENSMUSG00000110631, Gm26759, ENSMUSG00000110498, Mtmr2, Panx1, Mrpl4, Tyk2, ENSMUSG00000111283, Kmt2a, ENSMUSG00000110773, Cep164, Bud13, Psma4, AY074887, Ptpn9, Adam10, Myo5a, ENSMUSG00000111827, Xrn1, Rnf7,
Wdr82, Usp19, Gm24259, Uqcrc1, Elp6, Gm47950, Rbms3, Gm47043, Xirp1, Mospd1, Mmgt1, Mageb7-ps, Cdx4, ENSMUSG00000099287, Pgk1, Sh3bgrl, Gm37791, ENSMUSG00000097063, Gm28906, Gm28055, Nemp2, Aox1, Als2, Platr12, 2810408I11Rik,
Lancl1, B3gnt7, Gbx2, Atg4b, Gm53038, Serpinb8, Ppp1r15b, Platr1, Zbtb41, Gm37671, Rgl1, Arpc5, Dnm3os, Prrc2c, ENSMUSG00000092188, Mpzl1, Gm7804, 4933439K11Rik, Lamb3, Fbxo5, Gm30906, Gm48281, ENSMUSG00000097007, Rps12, Med23,
Arg1, ENSMUSG00000112758, Themis, Hdac2, ENSMUSG00000097742, Gm29245, Gm47917, Tbc1d32, Hsf2, 4930467K11Rik, ENSMUSG00000112623, Abca7, Gpx4, Gm29093, Dot1l, Ric8b, Ano4, ENSMUSG00000097185, Gm47480, Gm48591, Rnf41, Mir8105, Zmiz2, Ramp3, Zpbp,
Ikzf1, ENSMUSG00000085652, Pus10, Pex13, Gm12094, Rack1, Gm25296, ENSMUSG00000085718, Fnip1, Trim11, 2310058D17Rik, 4930412M03Rik, Shmt1, Zfp286, Gas7, Pfas, Alox12e, Nme1, Nme1-nme2, Spop, ENSMUSG00000080839, Slc25a39, Gpatch8, Myl4, ENSMUSG00000086733,
Abca8b, Grb2, Wbp2, ENSMUSG00000064588, Snhg16, Mgat5b, Cyth1, Timp2, Slc38a10, ENSMUSG00000085636, Reno1, Mir6935, Dus1l, Csnk1d, ENSMUSG00000082947, ENSMUSG00000103287, Gm47705, Dld, ENSMUSG00000113343, Cfl2, Nemf, L2hgdh, Esr2, Zfyve26, Ttc9,
ENSMUSG00000113776, Tmed10, Gm47819, Gm8378, Flrt2, Galc, Gm47439, Hsp90aa1, Gm26912, Crip1, ENSMUSG00000102301, Gdi2, Hecw1, Trim27, H2ac13, Btn1a1, H1f4, Serpinb9, Gm47730, Gm47732, Omd, Gprin1, Dbn1, Fancc, ENSMUSG00000102282,
Zfp457, Gm35514, Ice1, ENSMUSG00000074800, Mir682, Gm55122, ENSMUSG00000089940, 5330416C01Rik, Gm29501, Gm48049, ENSMUSG00000042590, Snx18, Fst, Pxk, ENSMUSG00000114532, Gm19018, Gm47794, Gm23502, Stimate, Capn7, Gmfb, Gm41148, Gm35360, Dad1, Pspc1,
Xpo4, ENSMUSG00000101797, ENSMUSG00000114658, Sorbs3, Rcbtb2, 9330188P03Rik, Gm6145, Ccdc152, Fbxl7, Cpq, Laptm4b, Sqle, ENSMUSG00000098308, Peg13, ENSMUSG00000088128, Gm35933, Csnk1e, Tnrc6b, Srebf2, Naga, Rabl2, Scaf11, Dazap2, ENSMUSG00000097093, Smagp,
Map3k12, Dnaja3, Mir484, Dgcr8, B3gnt5, BC106179, Rtp4, Hes1, ENSMUSG00000116840, Eaf2, Cox17, ENSMUSG00000095464, Abhd10, Gm15638, Plcxd2, Tmem45a, Gm15839, Mrpl39, Jam2, ENSMUSG00000055972, Sft2d1, Gm49987, Gm6712, Vmn1r226, Wfikkn1,
Rab40c, Gm38099, Ephx3, ENSMUSG00000093921, Nrm, ENSMUSG00000098082, Pex39, St6gal2, Ubxn6, Tmem232, Gm4705, Zbtb14, ENSMUSG00000117069, Gm9320, Myl12a, Fam98a, Gm17315, Ino80c, Nme5, Ecscr, ENSMUSG00000091842, Gm38225, Pcdha4b, Pcdha4, Pcdhb4,
Pcdhb11, Pcdhga9, ENSMUSG00000103616, Psmg2, Mbd2, Smad2, Gm50416, Gm48683, ENSMUSG00000024869, Gm16312, Nudt8, 4833408A19Rik, ENSMUSG00000097233, ENSMUSG00000098462, Cox8a, Atl3, Tex54, Zbtb3, Olfr1421-ps1, Zfp91, Gm44505, Entrep1, Fxn, Gm34432, Ppp1r3c,
Gm50141, Sorbs1, Taf5, ENSMUSG00000097636, 1810018F18Rik, ENSMUSG00000092655, Cacul1, Cdnf, Msantd7, Hspa14, Phyh, Fbh1, Plxdc2, ENSMUSG00000086340, ENSMUSG00000086882, Bmi1, ENSMUSG00000091457, Il1rn, Qsox2, Niban2, Gm13523, Ggta1, ENSMUSG00000081421, Gm28639, Cytip,
Psmd14, Kcnh7, Scn9a, Phospho2, Cfap210, ENSMUSG00000099302, Gm14426, P2rx3, Phf21a, Gm13807, Mpped2, Oip5os1, Capn3, Frmd5, Mtln, AI847159, Ckap2l, Gm14023, Rpl23a-ps4, Fam110a, Nnat, Serinc3, 0610039K10Rik, Pkig, Sys1,
Stx16, ENSMUSG00000078868, Zfp704, Gm37979, Dnajc5b, Mir3092, Mfn1, ENSMUSG00000084530, Mir1897, Gm11548, Hspa4l, Larp1b, Sclt1, Ccnl1, Cd1d1, Msto1, Gm42674, Gabpb2, Mir7014, H2bc21, H2ac20, ENSMUSG00000097299, ENSMUSG00000097539, Txnip, ENSMUSG00000092718,
S1pr1, Gm9889, A530020G20Rik, Mettl14, Gm42974, Nfkb1, ENSMUSG00000080330, Mir6380, Gm43447, Spata1, Gng5, ENSMUSG00000085558, Dnai1, Tomm5, Tbc1d2, ENSMUSG00000087500, Rnf20, Or13c25, Gm12478, ENSMUSG00000087077, Alad, Tnc, Frmd3, Plin2, Gm12798,
Zfyve9, Cap1, Pabpc4, Utp11, Tssk3, Fam229a, Sesn2, Fuca1, ENSMUSG00000082195, Fbxo6, Gm13067, Rere, Cdk6, ENSMUSG00000086528, A630072M18Rik, Hycc1, Mapre3, Mpv17, Crmp1, Zfp518b, Cc2d2a, Chrna9, Gabrg1, Cenpc1, Tmprss11e,
Antxr2, Gm42759, Pkd2, Tfip11, Rplp0, ENSMUSG00000085708, Arpc3, Rilpl2, Mir7228, Mir721, ENSMUSG00000086873, Rnf216, Ccz1, Gm42788, ENSMUSG00000107164, ENSMUSG00000107387, Cep41, ENSMUSG00000099073, Gm44296, Creb3l2, Pals2, Gars1, Rpia, Vamp8, Nr2c2,
Tmf1, Arl6ip5, Frmd4b, Setmar, Sumf1, Gm43935, Tatdn2, Sec13, Cxcl12, A2m, Pex5, Ptpn6, Ybx3, Crebl2, Arhgdib, Pik3c2g, Plekha5, Med21, Gm44863, Gng8, ENSMUSG00000108671, Ppp1r37, Numbl, Zfp60, Gm26604,
Lsr, Fam187b, ENSMUSG00000074903, ENSMUSG00000088439, Trpm4, Saa3, Gm36633, Gm28746, ENSMUSG00000108778, Sv2b, AU020206, 3110040N11Rik, Gm45016, Stard5, Gm16638, ENSMUSG00000085080, Ints4, Clns1a, Rsf1os2, Or52i2, Sbf2, Bmal1, Tufm, Gm45121, Krtap5-21,
Gm44516, Gm21769, ENSMUSG00000109603, Gsr, ENSMUSG00000097442, Zfp42, Lrp2bp, Helt, Casp3, Primpol, Gm22857, Marchf1, Zfp869, Zfp963, Yjefn3, Kcnn1, ENSMUSG00000020887, Rfx1, C330011M18Rik, Cacna1a, Wdr83, Wdr83os, Gm45766, Ctcf, Dpep2,
Gm26971, ENSMUSG00000097812, 4732419C18Rik, Gm10722, Cwc15, Kdm4d, Amotl1, Slc44a2, Dnm2, Ets1, Cdon, Stt3a, Gm26787, Or8g19, ENSMUSG00000111511, D630033O11Rik, Mpzl3, Gm48840, Pcsk7, Rnf214, Zpr1, Hmg20a, Peak1, Pml, Glce,
Mir5133, Ints14, Atr, 1700065D16Rik, Atp1b3, Cep70, Gm38327, Msl2, Acp3, Poc1a, Dcaf1, Gm9917, Inka1, Trak1, Cxcr6, Rab33a, Nr0b1, Apool, Dcx, Apex2, Sat1, Eloc, D030040B21Rik, Pi15, ENSMUSG00000102766,
Lgsn, Lyg1, Uxs1, Col5a2, Gm28151, Slc39a10, Cavin2, 9330175M20Rik, Nabp1, Mfsd6, Pgap1, Sgo2a, Mpp4, ENSMUSG00000103821, Bmpr2, Mir1928, Gm37931, Ankzf1, Atg9a, Eif4e2, LOC102637806, Gm29099, Dsel, Slc35f5, Gm37772,
Gm28857, Slc45a3, Nuak2, Adipor1, Ube2t, Lgr6, Tmem9, Tor1aip2, 4930558K02Rik, Slc19a2, Usp21, Pex19, ENSMUSG00000092085, Kif26b, Sertad4, Utp25, Pde7b, Mir7663, Gm9767, Cenpw, Gm48093, Gm48045, Cdc40, ENSMUSG00000090708, Foxo3,
ENSMUSG00000091358, Gm18669, Gm35028, Gm47017, Gm36173, Slc29a3, Tysnd1, ENSMUSG00000045391, Ctnna3, Gm48023, Mif, Prmt2, Col6a1, Slc19a1, Plpp2, Tpgs1, Tcp11l2, ENSMUSG00000054027, Actr6, Gm32468, Ppp1r12a, E2f7, ENSMUSG00000112711, D930020B18Rik, Usp15,
ENSMUSG00000099088, Gm4129, Avil, Ddit3, ENSMUSG00000092384, LOC139637967, Pgam2, Kcnip1, Hmmr, Gm12185, Tgtp1, Mir7671, Hint1, Zfp672, Or2t47, Dhrs7b, Aldh3a1, Wrap53, Rpain, Nup88, Gm23226, Mnt, Prpf8, Ssh2, Atad5,
Brip1, Brip1os, Rnf43, Gm15893, C030037D09Rik, Mbtd1, Sp2, Igfbp4, A830036E02Rik, Eif1, Kcnh4, Vps25, Psme3, Nmt1, Gm11624, Snord1c, Baiap2, Gm11767, ENSMUSG00000043993, ENSMUSG00000085501, Hgs, Arl16, Mafg, Cenpx, Lrrc45,
Rab40b, 1110002L01Rik, Ttc32, ENSMUSG00000069755, 3110053B16Rik, Iah1, 4930549C15Rik, Gm29007, Strn3, Akap6, Mdga2, Psma3, Ppm1a, Mnat1, Churc1, Gpx2, Gm47941, Gm29361, ENSMUSG00000113940, Irf2bpl, Ndufb1, Fam181a, Gm29508, Glrx5, ENSMUSG00000113722,
Macc1, 2810429I04Rik, Wdr37, Gm48374, Cdk13, H2bc13, ENSMUSG00000088030, BC005537, Dsp, Fam8a1, Nfil3, Hnrnpa0, Hnrnpk, Gm40968, Gm47603, Zfp58, Arsk, Skic3, Lysmd3, Mef2c, Zcchc9, Gm35215, Gm807, Ppwd1, Cenpk,
Arl15, Il3ra, Zcchc24, Nt5dc2, Gm17110, Sftpd, ENSMUSG00000115275, Gm34756, Ttc5, Tep1, Gm26782, Trav7-1, Dcaf11, ENSMUSG00000053588, Fgf9, Shisa2, Cog3, Elf1, Bora, Mir5130, Kctd12, Cln5, Obi1, Mir17hg, Gpc6,
Gm10250, Dab2, Rai14, Gm49268, ENSMUSG00000097679, Gm49452, Trps1, Ext1, Deptor, Fbxo32, Gm37947, Hhla1, Zfat, Gm49540, Gm36738, Gm49553, Mrtfa, Tef, Mlc1, Rnd1, ENSMUSG00000116250, Aaas, Gm36246, Sp1, Atp5mc2,
Zfp263, Ppm1f, Thpo, Lrch3, Rpl35a, Igsf11, Gm37946, Atg3, Slc35a5, Btla, Gm15640, Senp7, Tfg, Gm30790, ENSMUSG00000088249, Adamts5, Gm49708, Ifnar2, Gm29719, ENSMUSG00000116644, 4930506C21Rik, Riok2, Gm53028, Gm50433, Mrps34,
Eme2, Lmf1, Wdr24, Pgap6, Gm26724, Gm50102, Sik1, Akap8l, Tapbp, Notch4, Csnk2b, Gpank1, Pou5f1, Mdc1, H2-T22, Gm6034, Cdc5l, B230354K17Rik, Uhrf1, Kdm4b, Myl12b, Dpy30, Cdc42ep3, Cyp1b1, ENSMUSG00000100345,
Socs5, ENSMUSG00000117414, Mettl4, 2700099C18Rik, Gata6, Slc39a6, Elp2, ENSMUSG00000089529, Pcdhgb7, Gm15336, Ticam2, Eif1a, Tnfaip8, Nars1, Cep76, Mc5r, Gm50360, 1810055G02Rik, Gm36608, Gstp3, Gm31166, Gm24453, Gm22744, Gm22680, Gm44859,
Rorb, Dkk1, Entpd1, Nolc1, Sufu, Xpnpep1, Camk1d, Usp6nl, ENSMUSG00000118578, Gm37881, Dnajc1, Paxx, Ttf1, Coq4, Trub2, Ttll11, Prpf40a, Csrnp3, ENSMUSG00000027022, Gm13613, Zdhhc5, ENSMUSG00000082028, Pacsin3, Lrrc4c, Slc1a2,
Gm37220, Bdnf, Emc4, Katnbl1, Spred1, Knstrn, Dnajc17, Zfyve19, Gm28042, ENSMUSG00000087458, Jmjd7, Eif3j1, Spef1, H13, Rbm39, Tgif2, 5730471H19Rik, Ywhab, Zfhx4, Armc1, ENSMUSG00000085702, Gm42751, ENSMUSG00000105258, Mlf1, ENSMUSG00000103206,
Fcrl1, Fdps, ENSMUSG00000105204, Mir92b, Gm15417, Pbxip1, S100a3, Lysmd1, Scnm1, Gm21960, Zfp697, Gm42941, Ptpn22, Kcnd3os, Gpsm2, Gm43569, C230031I18Rik, 6330410L21Rik, Gm43522, Slc39a8, Adh7, Eif4e, Kyat3, Gm15540, Hs2st1,
ENSMUSG00000085773, ENSMUSG00000090163, Tox, ENSMUSG00000086233, Cfap418, Pip4p2, Pnisr, Gm11891, Epha7, 4933421O10Rik, Aco1, Nfx1, Stoml2, Glipr2, Zbtb5, 1700055D18Rik, Stra6l, Cdc26, ENSMUSG00000088367, C630043F03Rik, Lurap1l, Psip1, Dynlt5, Tceanc2, Cmpk1,
Nsun4, Kpna6, Med18, Rpa2, Cep85, Slc30a2, ENSMUSG00000097620, Kcnab2, Wrap73, Mrpl20, Gm29254, ENSMUSG00000106269, 5031425E22Rik, ENSMUSG00000088842, Ppm1g, Nrbp1, Supt7l, ENSMUSG00000107277, Pisd, Gm43022, Fbxl5, Uchl1, ENSMUSG00000106282, Scarb2, Ccdc158,
Arhgap24, ENSMUSG00000105826, Gm26692, ENSMUSG00000105421, Gm57857, Tbx3, Rbm19, Auts2, ENSMUSG00000085026, Gm38082, Cux1, 4933404O12Rik, Ephb4, Get4, Rbakdn, Lnx2, Flt3, Lsm8, ENSMUSG00000106874, Zc3hav1l, Luc7l2, Gm38294, Or2a7, Mindy4, Krcc1,
Rnf181, Vamp5, Vax2os, Wnt7a, ENSMUSG00000108804, Gm43953, Trnt1, Fancd2os, Cecr2, Pex26, Gm44148, Gapdh, Fgf23, Gm44190, Fkbp4, Gm47861, C2cd5, ENSMUSG00000087302, Sox5os2, Sspn, Tnnt1, Syt5, ENSMUSG00000092953, ENSMUSG00000109495, Rtn2,
Ercc1, Pvr, ENSMUSG00000090075, Sipa1l3, Zfp383, Gm44662, Uri1, Zfp975, Gm45026, Gm29296, Gm44718, Mphosph10, Mcee, Apba2, Lysmd4, 1700112J16Rik, Mir7234, ENSMUSG00000092401, Gab2, Aamdc, Pak1, Gm45548, Or52b4i, Trim6, Dennd2b,
ENSMUSG00000088671, Rras2, Vwa3a, Gm44661, Ndufab1, Gm45847, Gm45846, 3100003L05Rik, Nsmce1, Phkg2, Gm28198, Orai3, Itgam, ENSMUSG00000108596, Chst15, Gm28747, Urah, Brsk2, Mir483, Gm16180, ENSMUSG00000047935, 2610005L07Rik, Nsd3, ENSMUSG00000110180, Wrn,
Purg, Gtf2e2, ENSMUSG00000049476, Tusc3, ENSMUSG00000110260, Irf2, Gm45830, Aadat, Uba52, Jak3, ENSMUSG00000109587, Adgre5, Adgrl1, Hook2, Dnaja2, Cyld, Gm15890, Cpne2, 4933406B17Rik, 4930513N10Rik, Cbfb, Fhod1, Slc9a5, Vps4a, Gm16208,
Zfp821, Mir1957b, Adat1, Hsbp1, Trappc2l, Galns, Ankrd11, Sipa1l2, Mir7650, Pin1, Cdkn2d, Swsap1, Fez1, ENSMUSG00000111726, Gm30373, C2cd2l, Btg4, Gm26868, Cox5a, Hcn4, Pkm, Myo1e, Polr2m, Cgnl1, Gm27148,
Lca5, ENSMUSG00000056031, Morf4l1, Faim, Gm22595, Uba5, Acad11, ENSMUSG00000088955, Cmc1, Gm17399, Ano10, Clec3b, Klhl13, Slc25a5, Hcfc1, Tbl1x, Xist, Tceal9, Pak3, Kdm5c, Glra2, Atp6v1h, Gm19026, Rrs1, Mybl1,
Ppp1r42, Mcm3, Gm20587, Phf3, Prim2, 1700001G17Rik, Gm28631, Mir6896, Cnnm3, Tmem131, Gm16151, ENSMUSG00000103106, ENSMUSG00000061863, Stradb, Gm19125, Ino80d, Ino80dos, Pnkd, Plcd4, Cnppd1, Acsl3, Utp14b, ENSMUSG00000092932, Itm2c, Gm28626,
ENSMUSG00000100908, Sh3bp4, Hdlbp, Gm37761, Macir, Pigr, Mapkapk2, Fam72a, Gm38140, Zfp281, Platr23, 4933436E23Rik, Gm29514, Acbd6, Axdnd1, Gm36975, Gas5, Mir199a-2, Gorab, Gm37904, Rxrg, Dcaf8, Zbtb18, 4930527J03Rik, Tmem63a,
Degs1, Mir1981, Rrp15, ENSMUSG00000097784, Pcmt1, Gm4922, Myb, Gm23130, L3mbtl3, Hddc2, Gm47693, Zup1, Lama4, Traf3ip2, Cd164, Ddit4, Dnajc12, Rhobtb1, A930033H14Rik, Trappc10, Oaz1, Timm13, Hmg20b, ENSMUSG00000056366, ENSMUSG00000112796,
Nup107, Cand1, Rassf3, Cdk4, ENSMUSG00000111947, Myl6, Rpsa-ps2, Gm11976, Gm11981, Fancl, Gm8098, Fgf18, ENSMUSG00000076031, Irgm1, Rufy1, Sh3bp5l, Zswim7, Slc25a35, Slc2a4, Gabarap, Phf23, Slc25a11, Rnf167, Med31, 4930563E22Rik,
Mettl16, Mir22hg, Timm22, Cpd, Blmh, Heatr6, Fam117a, Gm11521, Zfp652, Pcgf2, Pip4k2b, Mir8102, Krtap1-5, Krtap2-4, Krtap31-3, Kat2a, Mpp2, Cdr2l, Nt5c, Acox1, Ten1, Jmjd6, Sec14l1, ENSMUSG00000093264, Asxl2,
Wdcp, Rhob, Cyria, Gm18114, Greb1, Adam17, Gm49586, Kidins220, ENSMUSG00000113774, Id2, Arhgap5, Gm38103, Gm31447, Vcpkmt, Gm47290, Gm48866, Rbm25, ENSMUSG00000088403, Gtf2a1, Sel1l, Psmc1, D130020L05Rik, Ppp4r3a, Cpsf2, Atg2b,
Gskip, Vrk1, Ccnk, Setd3, Yy1, Gm34220, B830012L14Rik, Ighv1-67, Rapgef5, Gm18955, Cdca7l, Mtr, Gm48017, Gli3, ENSMUSG00000113313, Zkscan3, Zkscan4, Vmn1r218, Gm22452, Gpld1, Gm34639, Nqo2, Prpf4b, ENSMUSG00000113170, 4930529N20Rik,
Gm47711, A330076C08Rik, Zfp169, ENSMUSG00000053181, Faf2, 5330429C05Rik, Gkap1, Rmi1, Fbp1, Habp4, Gm47123, ENSMUSG00000113559, Ptdss1, Mterf3, Gm36529, Pdcd6, Arb2a, Gm37054, Spz1, Homer1, Gcnt4, Lncenc1, ENSMUSG00000092116, Fcho2, 3830408C21Rik,
Gpx8, Hspb3, Parp8, Fezf2, ENSMUSG00000098694, Rpl19-ps4, Thoc7, Usp54, Gm49196, ENSMUSG00000115813, Gm15516, Cnih1, Gm48933, 1700123O20Rik, Zdhhc20, Gm18080, Ebf2, ENSMUSG00000114833, Gm4240, Gm32815, Gm41231, Slitrk5, Gm49179, ENSMUSG00000085133, Nadk2,
Gm10389, Cdh9, Mir7117, Rgs22, Gm33301, Angpt1, Mir1907, Rad21, ENSMUSG00000095792, Zhx2, ENSMUSG00000116498, Mir3079, ENSMUSG00000116413, Myh9, Lgals1, ENSMUSG00000116125, ENSMUSG00000115962, Rps19bp1, ENSMUSG00000098901, ENSMUSG00000116219, Fbln1, ENSMUSG00000093394, Hdac10, 4930588J15Rik, Gm26371,
Hdac7, Ccnt1, ENSMUSG00000091050, Gm49442, Fmnl3, Atf7, Gm4544, ENSMUSG00000085048, Nmral1, Gm15835, Pmm2, Tmem186, Prm1, Zc3h7a, Mrtfb, Cep20, Hic2, Gm49573, Crkl, Polr2h, Rps10-ps2, Gm18896, Ccdc50, Iqcg, Rabl3,
Gtf2e1, Zbtb20, Gm49735, Bbx, Tomm70a, Nit2, ENSMUSG00000097876, Or5h25, Chmp2b, Hemk2, Gm37016, Il10rb, Runx1, Prdm15, Snx9, ENSMUSG00000096780, T, 4930452A19Rik, Wdr27, Prdm9, Chd1, Rgmb, Zfp820, ENSMUSG00000117488, Ergic1,
Bnip1, Gm49789, ENSMUSG00000118157, ENSMUSG00000093323, Gm50050, Zfp81, Zfp101, Gm19412, H2-T23, 2410017I17Rik, ENSMUSG00000106106, Trerf1, Prickle4, Nudt12, Nlrc4, Cdkl4, Mtpap, Kif5b, Gm7523, Riok3, ENSMUSG00000096804, ENSMUSG00000100320, Hars1, Hars2, Pcdha7,
Pcdha11, ENSMUSG00000073594, Pcdha12, Pcdhga2, Pcdhga6, Pcdhga12, Lox, Phax, Aldh7a1, Gm26972, ENSMUSG00000118375, Gm50368, ENSMUSG00000117992, Katnal2, Pard6g, ENSMUSG00000092973, ENSMUSG00000117888, Gm37376, Neat1, Stip1, Tmem179b, Gng3, Gm50321, Pepf, Mir496b,
Gm50300, Rfx3, Uhrf2, Noc3l, Actr1a, AA387883, Gpam, ENSMUSG00000118099, Zfp950, Gata3, Mindy3, Gm13346, ENSMUSG00000065644, Dph7, Tprn, Entpd2, Cacfd1, Med27, Zdhhc12, Tor1a, Gm37169, Cfap157, Gm24905, ENSMUSG00000081496, Rpl35,
Gm13490, ENSMUSG00000084794, ENSMUSG00000085439, Gm13672, ENSMUSG00000085015, Ift70b, ENSMUSG00000097187, Gm10800, Rag2, Platr14, BB218582, G630016G05Rik, Spint1, Wdr76, Bloc1s6os, Galk2, Ap4e1, Mertk, Tgm3, Gpcpd1, ENSMUSG00000086450, ENSMUSG00000001768, Id1, Pofut1, Zfp341,
ENSMUSG00000097602, Raly, Eif2s2, Acss2, Uqcc1, Tox2, Sdc4, Pcif1, Slc35h1, Ncoa3, Gm11464, ENSMUSG00000087684, Aurka, Cstf1, Col20a1, BC002189, Dnajc19, Naa15, Gm37170, Gm42842, Gmps, ENSMUSG00000048916, ENSMUSG00000090941, B3galnt1, Bche,
Etfdh, 4930579G24Rik, Gm37855, Rit1, Thbs3, Mtx1, Ltap1, S100a1, Sprr3, BC028528, H3c13, Gm42743, H2bc18, ENSMUSG00000094812, Rbm8a, 6330549D23Rik, Tent5c, ENSMUSG00000053957, Lrig2, ENSMUSG00000105659, ENSMUSG00000089999, Inka2, Csf1, ENSMUSG00000105944, ENSMUSG00000105729,
Trmt13, ENSMUSG00000093054, Gm43010, ENSMUSG00000106230, Gm4861, ENSMUSG00000104903, Bcl10, Gm43573, 8430436N08Rik, ENSMUSG00000085027, Fam219a, Tln1, Creb3, Nr4a3, Stx17, Hdhd3, Tle1, Cdkn2a, Junos, Patj, Gm12851, Scp2, Coa7, Agbl4, Stil,
Akr1a1, Urod, Hectd3, Gm12868, Ccdc30, Oscp1, Thrap3, Gjb4, Zscan20, Azin2, Tmem222, Crybg2, 1700021N21Rik, Nipal3, Il22ra1, Lypla2, Gm13010, Tardbp, Per3, Plch2, Mib2, Gatad1, Krit1, Cdk14, Armc10,
Fbxl13, Gm42951, Gm43611, Dpysl5, Slc5a6, Atraid, Gm9970, Slc4a1ap, Fam53a, ENSMUSG00000097271, Sh3bp2, Add1, Wdr1, Cpeb2, 4932441J04Rik, Pcdh7, Wdr19, Gm43793, Gm42569, Nipal1, Ociad2, Paics, Gm43086, Mrpl1, ENSMUSG00000087786,
ENSMUSG00000095052, Evi5, Tmed5, Pcgf3, ENSMUSG00000081865, P2rx2, Mn1, Lhfpl7, ENSMUSG00000081282, Taok3, Oas1c, Oas1b, ENSMUSG00000092939, Ptpn11, Ppp1cc, Gm15751, Ogfod2, ENSMUSG00000085433, Kmt5a, Gm42495, Ran, Sfswap, ENSMUSG00000104873, Chchd2l2, Asl,
Kctd7, Tyw1, Castor2, Gm15627, Slc12a9, Gm38232, Spdye4b, Rbak, Dlx5, Rncr4, Wdr91, ENSMUSG00000095986, Dennd11, ENSMUSG00000108081, Fkbp14, Vmn1r4, Gm43170, Igkv8-28, Eif2ak3, Capg, ENSMUSG00000107798, Aldh1l1, Slc25a26, Arl8b, Srgap3,
Gm44081, Tamm41, Timp4, Mkrn2, Erc1, Slc25a18, Tpi1, Tspan11, Gm44000, ENSMUSG00000108196, Dera, Iapp, Gm7457, St8sia1, Stk38l, Leng8, D030047H15Rik, Zfp773, Zfp329, Rps5, Plaur, Dedd2, Nlrp4a, Zfp59, Samd4b,
Ryr1, Arhgap33, Gm33989, Syt3, ENSMUSG00000110357, Tmem143, Syngr4, Gm7336, Gm45867, Tmc3, Gm39043, Tmem135, Gm44995, Ccdc81, Gm18943, Ucp2, Rab6a, Or52m1, Eif3f, Akip1, Rps15a, Xpo6, Cln3, Mapk3, Cd2bp2,
Rnf40, Cfap119, ENSMUSG00000109842, Lrrc27, Stk32c, Gm45328, Ccnd1, Elavl1, Gm7461, Gm6410, Champ1, Gm10060, Fnta, Fgf20, Slc7a2, Ufsp2, Cfap96, Slc25a4, Gm16675, Apela, Gm45886, Psd3, Tmem161a, Rex1bd, Ccdc124,
Smad1, Gab1, ENSMUSG00000082136, D8Ertd738e, ENSMUSG00000003812, Vps35, Orc6, Chd9, Irx5, Cenpt, Mtss2, Tmem231, Wwox, Cdh13, Nup133, Gm45890, Gucy1a2, Pdgfd, ENSMUSG00000077614, Zfp846, ENSMUSG00000110915, ENSMUSG00000111856, Gm32171, St3gal4, 4930581F22Rik,
Hspa8, Mir125b-1, Gm28119, Tbcel, Oaf, Rnf26, Gm26737, Gm49380, Bcl9l, Ift46, Plet1, Tspan3, Snx33, Imp3, ENSMUSG00000074284, Parp6, Rpl4, Zwilch, Dennd4a, Tpm1, Gclc, ENSMUSG00000092581, Ube3d, Mir6386, ENSMUSG00000085541,
Stag1, Gm47416, Gm29208, Mirlet7g, ENSMUSG00000102300, Hyal1, Als2cl, Tmie, 5830454E08Rik, Gm26797, Sacm1l, Shroom4, Jade3, Gm14565, Htatsf1, Fam3a, Gm25520, Dxz4, ENSMUSG00000088097, ENSMUSG00000073051, Gjb1, Tbc1d8b, Tsc22d3, Amot, Vcf2,
Gm15726, Gm16041, Prex2, Gm38173, Mgat4a, Rev1, Il1rl2, Slc67a2, Gm31812, Sf3b1, Coq10b, ENSMUSG00000103030, Gm28923, ENSMUSG00000100444, Gm29358, Abcb6, ENSMUSG00000087008, Mff, ENSMUSG00000097564, Cops7b, Neu2, Trpm8, Gm28882, Nckap5, Srgap2,
Mdm4, Gm29257, Gm26616, Gm28501, Lhx9, Dennd1b, ENSMUSG00000103971, Zbtb37, 2810442N19Rik, Nme7, Creg1, Ccdc190, Ddr2, Nos1ap, Ufc1, Ifi204, Akt3, Pycr2, Enah, ENSMUSG00000103478, ENSMUSG00000103942, Cenpf, Gm18703, Ginm1, Gm23892,
Heca, Sgk1, Clvs2, Tspyl4, Fig4, Ak9, Mical1, Snx3, Gm36595, P4ha1, Dnajb12, Hacl2, Dohh, Gm26357, Ndufa12, Plxnc1, Gm47671, ENSMUSG00000117008, ENSMUSG00000093762, Gm28592, Gm30262, Krr1, Gm48403, Helb, Dtx3,
Atp5f1b, Coq10a, Dgka, Gdf11, Vmn2r85, Limk2, Gm11947, Tcn2, Hormad2, Polm, ENSMUSG00000084280, ENSMUSG00000084231, Pno1, Actr2, Gm26253, Vps54, Gm12051, Cimip6, Nprl3, Gm12148, 9530068E07Rik, ENSMUSG00000081098, Lyrm7os, Mrpl22, Gm12258,
Or2b11, ENSMUSG00000088950, Gm45605, Ulk2, Pmp22, Myh1, ENSMUSG00000085479, Tmem102, Kctd11, Pimreg, Ube2g1, Aspa, Rap1gap2, Mir132, Mir212, ENSMUSG00000106179, Gm16075, Abr, Abhd15, Eral1, Sarm1, Tubd1, Rps6kb1, Cltc, 4930556N13Rik,
Tom1l1, Pdk2, Hoxb3os, Rpl19, Stard3, 1700003D09Rik, Gm52966, Sost, Atxn7l3, Grn, Fam171a2, Map3k3, Smurf2, Amz2, Prkar1a, Ttyh2, Smim5, Fbf1, Mettl23, Gm16045, Tmc8, Faap100, Gm35725, Gm36495, Rock2,
Gm48525, Klf11, Bcap29, Gm47948, Ap4s1, Pnn, Fbxo33, 5830428M24Rik, Trmt5, Slc38a6, Gm11042, Wdr89, Max, Rdh11, Sipa1l1, Gm38355, Ahsa1, Vipas39, ENSMUSG00000106561, Ttc8, 3300002A11Rik, Dglucy, Unc79, Siva1, ENSMUSG00000094164,
ENSMUSG00000103300, Sp4, Gm47507, Dip2c, Gm47660, Stard3nl, Gm42683, Gm18131, Gm23779, Gm11343, Mrs2, Cdkal1, Gm11369, Foxc1, Gm6129, Gm47530, Gm47061, Gm48192, Gfod1, ENSMUSG00000113492, Dtnbp1, Ptpdc1, ENSMUSG00000113037, Ogn, Gm48548,
Naa35, Isca1, ENSMUSG00000089875, ENSMUSG00000113459, Gm49230, Cdk20, ENSMUSG00000113696, Zfp759, Zfp455, Krabd5, Nsun2, D030007L05Rik, Tert, Erap1, Nr2f1, Gm49375, Gm4814, Btf3, Marveld2, Cdk7, Srek1ip1, Gm37427, Ankrd55, Slc38a9, Plpp1,
Mir449c, Cdc20b, ENSMUSG00000072723, Gm26661, Mnd1-ps, Vcl, Il17rb, Tkt, Prkcd, Hacl1, Btd, Gm49387, Dph3, Oxnad1, Gm49364, Armh4, Supt16, ENSMUSG00000097533, Gm26328, Trav22, Trdd1, Lrp10, ENSMUSG00000115767, Dhrs4, Irf9,
Btf3-ps18, Gm20667, Kctd9, Ccar2, Gpalpp1, Nufip1, Gm49062, ENSMUSG00000115762, Tmtc4, Plcxd3, Gm20957, Tars1, Gm41277, Ctnnd2, Marchf6, Rnf19a, Gm34093, Ncald, Utp23, Taf2, Gm15943, Gfus, Zfp707, Cenpm, Phf21b,
ENSMUSG00000089680, Brd1, Chkb, ENSMUSG00000079242, Gm44502, ENSMUSG00000097068, Bcdin3d, Cox14, Gm20564, ENSMUSG00000052414, Hoxc9, Trap1, Sec14l5, ENSMUSG00000116525, Gm49455, Dexi, Cebpd, Rtn4r, Eif2b5, Gm4524, Opa1, Pcyt1a, Tnk2, Heg1, Golgb1,
Gm49599, Adprh, Arhgap31, Nectin3, Rpl24, Gm28037, Gm26019, ENSMUSG00000102344, Map3k7cl, Urb1, ENSMUSG00000087354, Hlcs, ENSMUSG00000076038, ENSMUSG00000077789, 1700010I14Rik, Afdn, Gm7912, Amdhd2, Eci1, Gm50295, ENSMUSG00000086485, Mtch1, Wiz, Dxo, Whr1,
Trim39, Or2n1d, Gm49837, Cul9, Usp49, Ticam1, Mllt1, Rab31, Gm49932, Akain1, ENSMUSG00000096988, Dlgap1, Gm9316, Map4k3, ENSMUSG00000054957, Lrpprc, Calm2, Nrxn1, Vmn1r-ps152, Bambi, Rab18, Rock1, Cables1, ENSMUSG00000097440, Impact,
E430002N23Rik, ENSMUSG00000086287, Polr2d, Gm26533, Wdr36, Wnt8a, Taf7, Pcdhga3, Pcdhgb6, ENSMUSG00000103081, Gnpda1, Gm15333, Rbm27, Gm4013, Spink6, Dtwd2, Gm16283, ENSMUSG00000086600, Ppic, Tcof1, ENSMUSG00000097324, Ldlrad4, ENSMUSG00000117984, Ska1, Kmt5b,
Actn3, Arl2, Ppp2r5b, Plcb3, ENSMUSG00000118280, Lrrn4cl, Uqcc3, B3gat3, Spata6l, Asah2, Minpp1, Gm54639, ENSMUSG00000076300, Rpp30, Pcgf5, ENSMUSG00000069554, Morn4, Pi4k2a, Gm55328, Fhip2a, B230217O12Rik, Rab11fip2, Dennd10, ENSMUSG00000086430, 4921504E06Rik,
Gpr158, Anapc2, Ssna1, Col5a1, Gm13371, Mir219a-2, Mir219b, ENSMUSG00000075416, Angptl2, Gm43128, Gltd3, Strbp, Psmb7, ENSMUSG00000085201, Ppp6c, Mmadhc, Gm13483, Arl6ip6, Marchf7, Fign, Gm49462, ENSMUSG00000116244, Spc25, Hoxd3, Dnajc10,
Med19, Tmx2, Gm28635, Ypel4, ENSMUSG00000081041, Atg13, Trp53i11, Cat, Meis2, Gm28183, Tmem87a, Ganc, Tmem62, Mfap1a, Myef2, Cops2, Mrps5, Atrn, ENSMUSG00000085566, Tasp1, Naa20, Cfap61, Zfp345, Ninl, Psmf1,
Csnk2a1, Dusp15, Cbfa2t2, Itch, Dynlrb1, Cep250, Spag4, Dlgap4, Gm14302, Gm20458, Gm23201, Snai1, Ptpn1, Gm52960, Gm14271, Cass4, Zbp1, Psma7, Ss18l1, Mrgbp, Birc7, Zbtb46, Pex2, Mir124-2hg, Tmem212,
Jade1, Gm29230, Ndufc1, Maml3, Gm5641, P2ry12, Gm37305, Veph1, Gm42476, Arhgef11, Ubqln4, Clk2, Gatad2b, Rfx5, Gm16740, Gm20628, Trim45, Gm42938, Trim33, Ppm1j, Gm43330, Gm37859, Dph5, A930005H10Rik, Sass6,
Gm43607, Sec24b, Gm42449, Papss1, Cisd2, ENSMUSG00000104841, Gm43576, Usp33, Zranb2, ENSMUSG00000105834, Plag1, Chchd7, Fam110b, Faxc, Mdn1, Rragd, Cimip2b, Reck, Gne, Tdrd7, Ncbp1, Tstd2, Trmo, Gm29067, Frrs1l,
Ecpas, Dnajc25, Ptbp3, ENSMUSG00000046145, Bnc2, ENSMUSG00000052767, Cyp2j6, Nfia, Sgip1, Ttc4, ENSMUSG00000085323, Hpdl, Ctps1, Mir6398, Rhbdl2, Gm25323, Tekt2, Sync, Epb41, ENSMUSG00000081647, Nudc, Mir6403, ENSMUSG00000059291, Id3, Asap3,
Ephb2, Akr7a5, Slc66a1, Pdpn, Zfp984, Mthfr, Fbxo2, Gm13091, Dnajc11, Lrrc47, Tmem240, 1500002C15Rik, Steap4, ENSMUSG00000105068, Ptpn12, Orc5, 6030443J06Rik, ENSMUSG00000105987, Klhl7, Htr5a, Insig1, Nom1, Ube3c, Cad, Gm43312,
Mir7036b, Grk4, Gm43791, Gm40289, Fgfbp1, Dthd1, Pgm2, Tbc1d1, Gm43837, Tlr1, Atp8a1, Gm5108, Guf1, ENSMUSG00000107291, Nfxl1, Snora26, Gm42802, Tmem165, Uba6, Rchy1, Thap6, U90926, Sdad1, Lin54, ENSMUSG00000088742
